Organism: Nakaseomyces glabratus CBS 138
Source: Gene Ontology annotations
Aspect: molecular function
Evidence codes: IEA electronic annotation

Genes annotated directly (1):
- CAGL0D01716g: enables, IEA

GO term: DNA polymerase processivity factor activity
An enzyme regulator activity that increases the processivity of polymerization by DNA polymerase, by allowing the polymerase to move rapidly along DNA while remaining topologically bound to it.
Identifier: GO:0030337
Synonyms: processivity clamp
Parent terms: is a enzyme activator activity
